Gene group: Keratin associated proteins (KRTAP)
Species: Homo sapiens
Database: HGNC gene groups
Description: References: PMID:22298953.
Identifier: HGNC group 619

Members (111):
KRTAP5-5, KRTAP9-2, KRTAP5-14P, KRTAP12-4, KRTAP13-5P, KRTAP19-7, KRTAP20-2, KRTAP4-8, KRTAP2-3, KRTAP9-11P, KRTAP12-3, KRTAP2-2, KRTAP6-2, KRTAP9-9, KRTAP26-1, KRTAP6-1, KRTAP12-2, KRTAP4-6, KRTAP5-6, KRTAP21-4P, KRTAP1-1, KRTAP10-12, KRTAP10-9, KRTAP1-3, KRTAP4-12,
KRTAP4-1, KRTAP7-1, KRTAP4-3, KRTAP22-2, KRTAP10-2, KRTAP21-3, KRTAP19-3, KRTAP9-6, KRTAP10-13P, KRTAP19-9P, KRTAP9-4, KRTAP10-4, KRTAP5-4, KRTAP5-3, KRTAP4-7, KRTAP5-1, KRTAP10-3, KRTAP10-11, KRTAP3-2, KRTAP2-4, KRTAP19-4, KRTAP4-5, KRTAP8-3P, KRTAP13-3, KRTAP19-5,
KRTAP23-1, KRTAP19-11P, KRTAP10-5, KRTAP6-3, KRTAP20-3, KRTAP19-6, KRTAP12-1, KRTAP3-4P, KRTAP4-11, KRTAP29-1, KRTAP8-1, KRTAP20-1, KRTAP19-2, KRTAP13-1, KRTAP21-2, KRTAP2-5P, KRTAP25-1, KRTAP5-9, KRTAP4-2, KRTAP5-2, KRTAP5-10, KRTAP22-1, KRTAP16-1, KRTAP1-5, KRTAP4-16,
KRTAP4-17P, KRTAP11-1, KRTAP1-4, KRTAP24-1, KRTAP27-1, KRTAP5-13P, KRTAP10-1, KRTAP19-10P, KRTAP20-4, KRTAP9-1, KRTAP10-7, KRTAP19-8, KRTAP13-2, KRTAP9-10P, KRTAP9-3, KRTAP3-1, KRTAP5-8, KRTAP13-4, KRTAP2-1, KRTAP9-7, KRTAP10-8, KRTAP5-11, KRTAP12-5P, KRTAP4-9, KRTAP3-3,
KRTAP17-1, KRTAP10-6, KRTAP10-10, KRTAP4-4, KRTAP15-1, KRTAP9-8, KRTAP21-1, KRTAP13-6P, KRTAP5-7, KRTAP8-2P, KRTAP19-1
